Relations of Homo sapiens AIG1 in MSigDB transcription factor motif sets, through Pathway Commons

AIG1 has its expression controlled by ETS2; JUN; MSX1; NFE2L1; TCF3; VSX1.